Organism: Mus musculus
Source: Alliance of Genome Resources disease annotations
Evidence codes: IEA electronic annotation; TAS traceable author statement

Associated genes (1):
- Myh6 (myosin, heavy polypeptide 6, cardiac muscle, alpha): implicated, TAS (Myh6<tm2Ces>) PMID:16983074 | implicated via orthology, IEA based on MYH6 (Hsa)

Disease: dilated cardiomyopathy 1EE
A dilated cardiomyopathy that has material basis in mutation in the MYH6 gene on chromosome 14q11.2.
Identifier: DOID:0110453
Synonyms: CMD1EE
Parent terms: is a monogenic disease; is a dilated cardiomyopathy
